Organism: Saccharomyces cerevisiae S288C
Source: Saccharomyces Genome Database phenotype annotations

Genes whose perturbation gives this phenotype (268):
- CBP6: null, systematic mutation set PMID:19220866
- IPK1: null, systematic mutation set PMID:19220866
- YIL028W: null, systematic mutation set PMID:19220866
- VAM6: null, systematic mutation set PMID:19220866
- RPL41B (60S ribosomal protein eL41 RPL41B): null, systematic mutation set PMID:19220866
- SAP30: null, systematic mutation set PMID:19220866
- SSO2: null, systematic mutation set PMID:19220866
- CWP1 (Cwp1p): null, classical genetics PMID:19220866
- NPR2: null, systematic mutation set PMID:19220866
- RMD5: null, systematic mutation set PMID:19220866
- SNF8: null, systematic mutation set PMID:19220866
- GCN1 (Gcn1p): null, systematic mutation set PMID:19220866
- MIP1: null, systematic mutation set PMID:19220866
- YOR331C: null, systematic mutation set PMID:19220866
- URA8: null, systematic mutation set PMID:19220866
- NHA1: null, systematic mutation set PMID:19220866
- NPP1 (nucleotide diphosphatase/phosphodiesterase NPP1): null, systematic mutation set PMID:19220866
- SEM1: null, systematic mutation set PMID:19220866
- VMA4: null, systematic mutation set PMID:19220866
- EMI1: null, systematic mutation set PMID:19220866
- RPS16A (40S ribosomal protein uS9 RPS16A): null, systematic mutation set PMID:19220866
- ANP1 (Anp1p): null, systematic mutation set PMID:19220866
- RNR4: null, systematic mutation set PMID:19220866
- VMA9: null, systematic mutation set PMID:19220866
- ZUO1: null, systematic mutation set PMID:19220866
- YCL007C: null, systematic mutation set PMID:19220866
- PFK1: null, systematic mutation set PMID:19220866
- OAR1: null, systematic mutation set PMID:19220866
- RRT12: null, systematic mutation set PMID:19220866
- COQ1: null, systematic mutation set PMID:19220866
- RSF2: null, systematic mutation set PMID:19220866
- BRO1: null, systematic mutation set PMID:19220866
- UBP6: null, systematic mutation set PMID:19220866
- FRE8: null, systematic mutation set PMID:19220866
- ZAP1: null, systematic mutation set PMID:19220866
- EAF7: null, systematic mutation set PMID:19220866
- ERG24: null, systematic mutation set PMID:19220866
- EFM4: null, systematic mutation set PMID:19220866
- CDC50: null, systematic mutation set PMID:19220866
- YBL071C-B: null, systematic mutation set PMID:19220866
- YOL050C: null, systematic mutation set PMID:19220866
- IST3: null, systematic mutation set PMID:19220866
- YVH1: null, systematic mutation set PMID:19220866
- RPL40A: null, systematic mutation set PMID:19220866
- SIN4: null, systematic mutation set PMID:19220866
- MSW1: null, systematic mutation set PMID:19220866
- TRP5: null, systematic mutation set PMID:19220866
- EMA17: null, systematic mutation set PMID:19220866
- RPL33B: null, systematic mutation set PMID:19220866
- NPL6: null, systematic mutation set PMID:19220866
- MDY2: null, systematic mutation set PMID:19220866
- SDS3: null, systematic mutation set PMID:19220866
- GPH1: null, systematic mutation set PMID:19220866
- BUD32: null, systematic mutation set PMID:19220866
- YBL012C: null, systematic mutation set PMID:19220866
- YOR200W: null, systematic mutation set PMID:19220866
- BAG7: null, systematic mutation set PMID:19220866
- BUB1: null, systematic mutation set PMID:19220866
- ERG6: null, systematic mutation set PMID:19220866
- GET3: null, systematic mutation set PMID:19220866
- LEA1: null, systematic mutation set PMID:19220866
- RPP2A: null, systematic mutation set PMID:19220866
- TEF4: null, systematic mutation set PMID:19220866
- THR1: null, systematic mutation set PMID:19220866
- YHL026C: null, systematic mutation set PMID:19220866
- YGL024W: null, systematic mutation set PMID:19220866
- EMA35: null, systematic mutation set PMID:19220866
- NAT3: null, systematic mutation set PMID:19220866
- SFP1: null, systematic mutation set PMID:19220866
- STE20: null, systematic mutation set PMID:19220866
- RSM18: null, systematic mutation set PMID:19220866
- END3: null, systematic mutation set PMID:19220866
- AKR1: null, systematic mutation set PMID:19220866
- WHI2: null, systematic mutation set PMID:19220866
- VMA22: null, systematic mutation set PMID:19220866
- PUN1: null, systematic mutation set PMID:19220866
- SPO7: null, systematic mutation set PMID:19220866
- UFD2: null, systematic mutation set PMID:19220866
- COX20 (Cox20p): null, systematic mutation set PMID:19220866
- CTK3: null, systematic mutation set PMID:19220866
- EUG1: null, systematic mutation set PMID:19220866
- CTK2: null, systematic mutation set PMID:19220866
- ATP5: null, systematic mutation set PMID:19220866
- DID4: null, systematic mutation set PMID:19220866
- ERG2: null, systematic mutation set PMID:19220866
- YCR090C: null, systematic mutation set PMID:19220866
- PSD1: null, systematic mutation set PMID:19220866
- ADE3: null, systematic mutation set PMID:19220866
- BUD25: null, systematic mutation set PMID:19220866
- MED2: null, systematic mutation set PMID:19220866
- VMA5 (H(+)-transporting V1 sector ATPase subunit C): null, systematic mutation set PMID:19220866
- TFB5: null, systematic mutation set PMID:19220866
- AIT1: null, systematic mutation set PMID:19220866
- GCN2: null, systematic mutation set PMID:19220866
- MRX19: null, systematic mutation set PMID:19220866
- MHR1: null, systematic mutation set PMID:19220866
- PET100: null, systematic mutation set PMID:19220866
- MRPL35: null, systematic mutation set PMID:19220866
- VPS20: null, systematic mutation set PMID:19220866
- GUT1: null, systematic mutation set PMID:19220866
- APM1: null, systematic mutation set PMID:19220866
- RRG1: null, systematic mutation set PMID:19220866
- YGR050C: null, systematic mutation set PMID:19220866
- PDC1: null, systematic mutation set PMID:19220866
- ATP15: null, systematic mutation set PMID:19220866
- MNE1: null, systematic mutation set PMID:19220866
- DBP3: null, systematic mutation set PMID:19220866
- ERG5: null, systematic mutation set PMID:19220866
- VPS52 (Vps52p): null, systematic mutation set PMID:19220866
- OPI1: null, systematic mutation set PMID:19220866
- ERG3: null, systematic mutation set PMID:19220866
- VMA1: null, systematic mutation set PMID:19220866
- PET8: null, systematic mutation set PMID:19220866
- APE3: null, systematic mutation set PMID:19220866
- MRX14: null, systematic mutation set PMID:19220866
- RPL36B: null, systematic mutation set PMID:19220866
- YAK1: null, systematic mutation set PMID:19220866
- APL5: null, systematic mutation set PMID:19220866
- WAR1: null, systematic mutation set PMID:19220866
- DOA4: null, systematic mutation set PMID:19220866
- YCR050C: null, systematic mutation set PMID:19220866
- POR1: null, systematic mutation set PMID:19220866
- SNF1 (AMP-activated serine/threonine-protein kinase catalytic subunit SNF1): null, systematic mutation set PMID:19220866
- YDR230W: null, systematic mutation set PMID:19220866
- HOP2: null, systematic mutation set PMID:19220866
- GET1: null, systematic mutation set PMID:19220866
- KSS1: null, systematic mutation set PMID:19220866
- ATP25: null, systematic mutation set PMID:19220866
- REF2: null, systematic mutation set PMID:19220866
- RPE1: null, systematic mutation set PMID:19220866
- YDL241W: null, systematic mutation set PMID:19220866
- TPK2: null, systematic mutation set PMID:19220866
- YKL096C-B: null, systematic mutation set PMID:19220866
- COR1 (ubiquinol--cytochrome-c reductase subunit COR1): null, systematic mutation set PMID:19220866
- RIC1: null, systematic mutation set PMID:19220866
- MUP1: null, systematic mutation set PMID:19220866
- PKH2: null, systematic mutation set PMID:19220866
- VPS33: null, systematic mutation set PMID:19220866
- AGP2: null, systematic mutation set PMID:19220866
- MRPL11: null, systematic mutation set PMID:19220866
- FIS1: null, systematic mutation set PMID:19220866
- RIM13 (Rim13p): null, systematic mutation set PMID:19220866
- YMR242W-A: null, systematic mutation set PMID:19220866
- VID28: null, systematic mutation set PMID:19220866
- MLS1: null, systematic mutation set PMID:19220866
- YJR079W: null, systematic mutation set PMID:19220866
- YJL120W: null, systematic mutation set PMID:19220866
- ATP4 (F1F0 ATP synthase subunit 4): null, systematic mutation set PMID:19220866
- ERG4: null, systematic mutation set PMID:19220866
- VPH1 (H(+)-transporting V0 sector ATPase subunit a): null, systematic mutation set PMID:19220866
- QDR1: null, systematic mutation set PMID:19220866
- SEH1: null, systematic mutation set PMID:19220866
- INH1: null, systematic mutation set PMID:19220866
- MSS2: null, systematic mutation set PMID:19220866
- TOM5: null, systematic mutation set PMID:19220866
- MRM1: null, systematic mutation set PMID:19220866
- RPS27B: null, systematic mutation set PMID:19220866
- URE2: null, systematic mutation set PMID:19220866
- RIB4: null, systematic mutation set PMID:19220866
- PEP3 (tethering complex subunit PEP3): null, systematic mutation set PMID:19220866
- SHU2 (Shu2p): null, systematic mutation set PMID:19220866
- RPI1: null, systematic mutation set PMID:19220866
- RAD23: null, systematic mutation set PMID:19220866
- DOA1 (Doa1p): null, systematic mutation set PMID:19220866
- RCY1: null, systematic mutation set PMID:19220866
- DFG16: null, systematic mutation set PMID:19220866
- PET309: null, systematic mutation set PMID:19220866
- RSM27: null, systematic mutation set PMID:19220866
- POP2: null, systematic mutation set PMID:19220866
- MAL31: null, systematic mutation set PMID:19220866
- GPP1: null, systematic mutation set PMID:19220866
- MRX18: null, systematic mutation set PMID:19220866
- DHH1: null, systematic mutation set PMID:19220866
- PET112: null, systematic mutation set PMID:19220866
- STP22: null, systematic mutation set PMID:19220866
- PDX3: null, systematic mutation set PMID:19220866
- VPS4: null, systematic mutation set PMID:19220866
- KNH1: null, classical genetics PMID:19220866; null, systematic mutation set PMID:19220866
- GZF3 (Gzf3p): null, systematic mutation set PMID:19220866
- YIA6: null, systematic mutation set PMID:19220866
- VPH2: null, systematic mutation set PMID:19220866
- RCI37: null, systematic mutation set PMID:19220866
- RVS161: null, systematic mutation set PMID:19220866
- APQ12 (Apq12p): null, systematic mutation set PMID:19220866
- YIR016W: null, systematic mutation set PMID:19220866
- YJR018W: null, systematic mutation set PMID:19220866
- SPO22: null, systematic mutation set PMID:19220866
- CRD1: null, systematic mutation set PMID:19220866
- ARP5: null, systematic mutation set PMID:19220866
- SFA1: null, systematic mutation set PMID:19220866
- SYO1: null, systematic mutation set PMID:19220866
- RPL31A (60S ribosomal protein eL31 RPL31A): null, systematic mutation set PMID:19220866
- ALD6: null, systematic mutation set PMID:19220866
- ECM1 (Ecm1p): null, systematic mutation set PMID:19220866
- YIL092W: null, systematic mutation set PMID:19220866
- HPR1: null, systematic mutation set PMID:19220866
- SAC6 (fimbrin): null, systematic mutation set PMID:19220866
- VPS16: null, systematic mutation set PMID:19220866
- HAP5: null, systematic mutation set PMID:19220866
- YGL188C-A: null, systematic mutation set PMID:19220866
- MEF1: null, systematic mutation set PMID:19220866
- RKM4: null, systematic mutation set PMID:19220866
- PEX21: null, systematic mutation set PMID:19220866
- RDI1: null, systematic mutation set PMID:19220866
- MRPL20 (mitochondrial 54S ribosomal protein mL58 MRPL20): null, systematic mutation set PMID:19220866
- GOS1: null, systematic mutation set PMID:19220866
- YDR114C: null, systematic mutation set PMID:19220866
- TIF3: null, systematic mutation set PMID:19220866
- PBS2: null, systematic mutation set PMID:19220866
- YCR025C: null, systematic mutation set PMID:19220866
- ATG22: null, systematic mutation set PMID:19220866
- YOL014W: null, systematic mutation set PMID:19220866
- PKP1: null, systematic mutation set PMID:19220866
- TPO1: null, systematic mutation set PMID:19220866
- PCL9: null, systematic mutation set PMID:19220866
- PRB1: null, systematic mutation set PMID:19220866
- SRN2 (ESCRT-I subunit protein SRN2): null, systematic mutation set PMID:19220866
- SPT8 (SAGA complex subunit SPT8): null, systematic mutation set PMID:19220866
- CBP3: null, systematic mutation set PMID:19220866
- CCM1: null, systematic mutation set PMID:19220866
- RIM8: null, systematic mutation set PMID:19220866
- VPS28: null, systematic mutation set PMID:19220866
- DOC1: null, systematic mutation set PMID:19220866
- NEM1: null, systematic mutation set PMID:19220866
- COX9: null, systematic mutation set PMID:19220866
- COX19: null, systematic mutation set PMID:19220866
- YDR008C: null, systematic mutation set PMID:19220866
- BTS1: null, systematic mutation set PMID:19220866
- VMA11: null, systematic mutation set PMID:19220866
- ATP7: null, systematic mutation set PMID:19220866
- FMT1: null, systematic mutation set PMID:19220866
- KGD2: null, systematic mutation set PMID:19220866
- SUR1: null, systematic mutation set PMID:19220866
- GEM1: null, systematic mutation set PMID:19220866
- MSH3: null, systematic mutation set PMID:19220866
- ATG15: null, systematic mutation set PMID:19220866
- COQ4: null, systematic mutation set PMID:19220866
- MSS18: null, systematic mutation set PMID:19220866
- BRE5: null, systematic mutation set PMID:19220866
- MRP21: null, systematic mutation set PMID:19220866
- NPR1: null, systematic mutation set PMID:19220866
- SLT2: null, systematic mutation set PMID:19220866
- MRPL8: null, systematic mutation set PMID:19220866
- TIR2: null, systematic mutation set PMID:19220866
- VPS24: null, systematic mutation set PMID:19220866
- THI6: null, systematic mutation set PMID:19220866
- SLM5: null, systematic mutation set PMID:19220866
- PAR32: null, systematic mutation set PMID:19220866
- ZWF1: null, systematic mutation set PMID:19220866
- KTI11: null, systematic mutation set PMID:19220866
- YGL041C-B: null, systematic mutation set PMID:19220866
- YIG1: null, systematic mutation set PMID:19220866
- KEX2: null, systematic mutation set PMID:19220866
- MRPL36: null, systematic mutation set PMID:19220866
- VPS36: null, systematic mutation set PMID:19220866
- PMP1: null, systematic mutation set PMID:19220866
- MDM38: null, systematic mutation set PMID:19220866
- GCS1: null, systematic mutation set PMID:19220866
- HDA2: null, systematic mutation set PMID:19220866
- YPR099C: null, systematic mutation set PMID:19220866
- BAP2: null, systematic mutation set PMID:19220866
- RIM101: null, classical genetics PMID:19220866; null, systematic mutation set PMID:19220866
- YKL118W: null, systematic mutation set PMID:19220866
- YNL296W: null, systematic mutation set PMID:19220866
- ADE1: null, systematic mutation set PMID:19220866
- YDR537C: null, systematic mutation set PMID:19220866
- PDR12: null, systematic mutation set PMID:19220866
- ATG20: null, systematic mutation set PMID:19220866

Phenotype: acid pH resistance: decreased (propionic acid)
Parent terms: is a acid pH resistance: decreased
